PODN
Homo sapiens, miEAA, miRTarBase mature

microRNAs (2):
hsa-miR-3180-5p, hsa-miR-335-5p
